Gene list: ADAPALENE CTD 00002588
Species: Homo sapiens
Database: Enrichr library DSigDB
Set type: genes related to a drug: targets, kinase assay hits, perturbation signatures and literature links
Resource: http://tanlab.ucdenver.edu/DSigDB/DSigDBv1.0/

Genes (13):
- CYP19A1 (cytochrome P450 family 19 subfamily A member 1)
- NR1H4 (nuclear receptor subfamily 1 group H member 4)
- IL10 (interleukin 10)
- TLR2 (toll like receptor 2)
- NR3C1 (nuclear receptor subfamily 3 group C member 1)
- CRABP2 (cellular retinoic acid binding protein 2)
- RARG (retinoic acid receptor gamma)
- NFE2L2 (NFE2 like bZIP transcription factor 2)
- CD1D (CD1d molecule)
- USP1 (ubiquitin specific peptidase 1)
- ESR1 (estrogen receptor 1)
- HSPB1 (heat shock protein family B (small) member 1)
- SLC22A2 (solute carrier family 22 member 2)
